Cell type: Hair follicle outer root sheath cell, Skin
Species: Mus musculus
Database: CellMarker 2.0
Papers: CD49f high Defines a Distinct Skin Mesenchymal Stem Cell Population Capable of Hair Follicle Epithelial Cell Maintenance. The Journal of investigative dermatology 2019 (PMID 31494092)
Tissue: Skin
Condition: normal

Marker genes (1):
- Itga6 (integrin alpha 6): experiment (PMID 31494092)
